Organism: Homo sapiens
Source: Rat Genome Database Pathway Ontology annotations
Evidence codes: EXP inferred from experiment

Genes annotated directly: EXP from SMPDB (4):
ACE, AGT, AGTR1, REN

Pathway: irbesartan pharmacodynamics pathway
The pathway of irbesartan-target interaction and of the biochemical or physiological responses to drug. The drug is an antagonist of the angiotensin II receptor type 1. Genetic variations can cause differences in the response of the organism to the drug.
Identifier: PW:0001984
Parent terms: is a irbesartan drug pathway
